Organism: Homo sapiens
Source: Rat Genome Database disease ontology annotations
Evidence codes: EXP inferred from experiment; ISO sequence orthology

Genes annotated directly (2):
- CHRM4 (cholinergic receptor muscarinic 4): EXP from CTD PMID:15273762
- CNP (2',3'-cyclic nucleotide 3' phosphodiesterase): ISO PMID:22473874

Disease: Catatonia
A neuropsychiatric disorder characterized by one or more of the following essential features: immobility, mutism, negativism (active or passive refusal to follow commands), mannerisms, stereotypies, posturing, grimacing, excitement, echolalia, echopraxia, muscular rigidity, and stupor; sometimes punctuated by sudden violent outbursts, panic, or hallucinations. This condition may be associated with psychiatric illnesses (e.g., SCHIZOPHRENIA; MOOD DISORDERS) or organic disorders (NEUROLEPTIC MALIGNANT SYNDROME; ENCEPHALITIS, etc.). (From DSM-IV, 4th ed, 1994; APA, Thesaurus of Psychological Index Terms, 1994)
Identifier: DOID:9008639
Synonyms: Catatonias; Lethal Catatonia; Lethal Catatonias; Malignant Catatonia; Malignant Catatonias; Organic Catatonia
Parent terms: is a Neurobehavioral Manifestations
